Organism: Caenorhabditis elegans
Source: WormEnrichr library GO Biological Process GeneRIF
Set type: genes linked to the term through PubMed papers that mention both

Genes (10):
- crim-1 (Cysteine-rich motor neuron 1 protein;Cysteine-rich motor neuron 1 protein-like)
- daf-16 (Forkhead box protein O)
- daf-4 (Cell surface receptor daf-4;Serine/threonine-protein kinase receptor;receptor protein serine/threonine kinase)
- dbl-1 (Protein dbl-1)
- drag-1 (Repulsive guidance molecule B homolog drag-1)
- lon-2 (LONg)
- sma-10 (Leucine-rich repeats and immunoglobulin-like domains protein sma-10)
- sma-6 (Serine/threonine-protein kinase receptor sma-6)
- sma-9 (Transcription factor sma-9)
- unc-40 (Netrin receptor unc-40)

Gene list: regulation of BMP signaling pathway (GO:0030510)
